abnormal right lung morphology
Mus musculus, Mouse Genome Informatics, Mammalian Phenotype annotations of single-gene genotypes

any structural anomaly of the part of the organ of respiration located on the right side of the body and consists of the caudal, cranial, middle and accessory lobes

Identifier: MP:0009570
Parent terms: is a abnormal lung morphology
Child terms with annotated genes: left pulmonary isomerism (42); abnormal right lung accessory lobe morphology (5); abnormal right lung middle lobe morphology (2); abnormal right lung caudal lobe morphology (1); fused right lung lobes (7)

Genes whose perturbation gives this phenotype (8):
- Lama5 (laminin, alpha 5): Lama5<tm1Jhm>/Lama5<tm1Jhm> PMID:12051813
- Fgfr2 (fibroblast growth factor receptor 2): Fgfr2<tm2.3Dsn>/Fgfr2<+> PMID:11274405
- Nog (noggin): Nog<tm1Amc>/Nog<tm1Amc> PMID:12781691
- Rpgrip1l (Rpgrip1-like): Rpgrip1l<tm1a(EUCOMM)Wtsi>/Rpgrip1l<tm1a(EUCOMM)Wtsi>
- Sh3pxd2a (SH3 and PX domains 2A): Sh3pxd2a<tm1b(EUCOMM)Wtsi>/Sh3pxd2a<tm1b(EUCOMM)Wtsi>
- Col4a2 (collagen, type IV, alpha 2): Col4a2<em1(IMPC)Wtsi>/Col4a2<em1(IMPC)Wtsi>
- Gli2 (GLI-Kruppel family member GLI2): Gli2<tm1Alj>/Gli2<tm1Alj> PMID:9731531
- Morc2a (microrchidia 2A): Morc2a<em1(IMPC)Wtsi>/Morc2a<em1(IMPC)Wtsi>

Further genes annotated to more specific terms (50):
- b2b1456Clo
- Dynll1 (dynein light chain LC8-type 1)
- lrm2
- Pierce1 (piercer of microtubule wall 1)
- Mgrn1 (mahogunin, ring finger 1)
- b2b1146Clo
- Atmin (ATM interactor)
- Itga8 (integrin alpha 8)
- Gli3 (GLI-Kruppel family member GLI3)
- Mns1 (meiosis-specific nuclear structural protein 1)
- Pkd2 (polycystin 2, transient receptor potential cation channel)
- Ift140 (intraflagellar transport 140)
- Unk (unkempt family zinc finger)
- B9d2 (B9 protein domain 2)
- Zic3 (zinc finger protein of the cerebellum 3)
- Lefty1 (left right determination factor 1)
- b2b2059Clo
- Ccdc40 (coiled-coil domain containing 40)
- Dnah5 (dynein, axonemal, heavy chain 5)
- Invs (inversin)
- b2b2025Clo
- b2b2350Clo
- Ap1b1 (adaptor protein complex AP-1, beta 1 subunit)
- Mks1 (MKS transition zone complex subunit 1)
- Zfpm2 (zinc finger protein, multitype 2)
- Cyp2c23 (cytochrome P450, family 2, subfamily c, polypeptide 23)
- Hhip (Hedgehog-interacting protein)
- Fras1 (Fraser extracellular matrix complex subunit 1)
- Adamts18 (ADAM metallopeptidase with thrombospondin type 1 motif 18)
- Chtop (chromatin target of PRMT1)
- Frem1 (Fras1 related extracellular matrix protein 1)
- gpg4
- Tbc1d32 (TBC1 domain family, member 32)
- b2b1519Clo
- Dand5 (DAN domain family member 5, BMP antagonist)
- b2b2966Clo
- Foxf1 (forkhead box F1)
- Drc1 (dynein regulatory complex subunit 1)
- Pcsk6 (proprotein convertase subtilisin/kexin type 6)
- Cfap53 (cilia and flagella associated protein 53)
- Ift25 (intraflagellar transport 25)
- gpg1
- Dnah11 (dynein, axonemal, heavy chain 11)
- b2b386.1Clo
- Daw1 (dynein assembly factor with WDR repeat domains 1)
- Dnaaf3 (dynein, axonemal assembly factor 3)
- H13 (histocompatibility 13)
- Adcy9 (adenylate cyclase 9)
- Ccdc39 (coiled-coil domain containing 39)
- Dnai1 (dynein axonemal intermediate chain 1)
